pulmonary artery morphogenesis
Macaca mulatta, Gene Ontology annotations

The process in which the anatomical structures of the pulmonary artery are generated and organized. The pulmonary artery is the artery that carries blood from the heart to the lungs.

Identifier: GO:0061156
Parent terms: is a artery morphogenesis
Aspect: biological process
Evidence codes: IEA electronic annotation

Genes annotated directly: involved in, IEA (4):
- HEY2 (hes related family bHLH transcription factor with YRPW motif 2)
- JAG1 (jagged canonical Notch ligand 1)
- LRP2 (LDL receptor related protein 2)
- STRA6 (signaling receptor and transporter of retinol STRA6)
